Organism: Canis lupus familiaris
Source: Gene Ontology annotations
Aspect: biological process
Evidence codes: IEA electronic annotation

Genes annotated directly: involved in, IEA (4):
- MFHAS1 (multifunctional ROCO family signaling regulator 1)
- CD36 (CD36 molecule)
- SIRAL1 (SIR2 antiphage like 1)
- GFI1 (growth factor independent 1 transcriptional repressor)

Further genes annotated to more specific terms (15):
SARM1 LGR4 ARRB2 NFKBIL1 TGFB1 IRF1 GPS2 LRCH4 OTUD4 SMPDL3B SMAD6 GPR108 SMURF1 PDPK1 CACTIN

GO term: regulation of toll-like receptor signaling pathway
Any process that modulates the frequency, rate, or extent of toll-like receptor signaling pathway.
Identifier: GO:0034121
Synonyms: regulation of TLR signaling pathway; regulation of toll-like receptor signalling pathway
Parent terms: is a regulation of pattern recognition receptor signaling pathway
Regulates: regulates toll-like receptor signaling pathway
Child terms with annotated genes: negative regulation of toll-like receptor signaling pathway (13); positive regulation of toll-like receptor signaling pathway (1); regulation of MyD88-dependent toll-like receptor signaling pathway (4); regulation of MyD88-independent toll-like receptor signaling pathway (1)
